Aplasia of lacrimal and salivary glands
Homo sapiens, Orphanet rare diseases and associated genes

A rare autosomal dominant disorder characterized by aplasia, atresia or hypoplasia of the lacrimal and salivary glands leading to varying features since infancy such as recurrent eye infections, irritable eyes, epiphora, xerostomia, dental caries, dental erosion and oral inflammation.

Identifier: ORPHA:86815
Parent terms: is a Congenital alacrima

Associated genes (1):
- FGF10 (fibroblast growth factor 10): disease-causing germline mutation(s), PMID:17213838
